GO term: D-xylose catabolic process
Species: Saccharomyces cerevisiae S288C
Database: Gene Ontology annotations
Description: The chemical reactions and pathways resulting in the breakdown of D-xylose, a naturally occurring plant polysaccharide.
Identifier: GO:0042843
Synonyms: D-xylose breakdown; D-xylose catabolism; D-xylose degradation
Parent terms: is a pentose catabolic process; is a D-xylose metabolic process
Aspect: biological process
Evidence codes: IDA direct assay; IEA electronic annotation; IMP mutant phenotype

Genes annotated directly (4):
- GRE3 (trifunctional aldehyde reductase/xylose reductase/glucose 1-dehydrogenase (NADP(+))): involved in, IDA PMID:12271459; IMP PMID:12271459
- GCY1 (glycerol 2-dehydrogenase (NADP(+)) GCY1): involved in, IDA PMID:12271459; IEA
- YJR096W (aldo-keto reductase superfamily protein): involved in, IMP PMID:12271459
- YPR1 (trifunctional aldehyde reductase/carbonyl reductase (NADPH)/glucose 1-dehydrogenase (NADP(+)) YPR1): involved in, IDA PMID:12271459; IEA
